Organism: Mus musculus
Source: miEAA, GO Annotations indirect mature

microRNAs (31):
- mmu-miR-7b-5p
- mmu-miR-5110
- mmu-miR-362-3p
- mmu-miR-503-5p
- mmu-miR-26a-5p
- mmu-miR-340-5p
- mmu-miR-195a-5p
- mmu-miR-490-5p
- mmu-miR-329-3p
- mmu-miR-223-3p
- mmu-miR-302a-3p
- mmu-let-7b-5p
- mmu-miR-449a-5p
- mmu-miR-181a-5p
- mmu-miR-30e-5p
- mmu-miR-208a-3p
- mmu-miR-1897-5p
- mmu-miR-758-3p
- mmu-miR-702-3p
- mmu-miR-219a-5p
- mmu-miR-208b-3p
- mmu-miR-129-5p
- mmu-miR-16-5p
- mmu-miR-122-5p
- mmu-miR-764-3p
- mmu-miR-692
- mmu-miR-320-3p
- mmu-miR-15a-5p
- mmu-miR-362-5p
- mmu-miR-34a-5p
- mmu-miR-499-5p

microRNA set: Leydig cell differentiation (GO:0033327)
